# leukemia cell line

Organism: Homo sapiens
Source: Harmonizome dataset TISSUES Experimental Tissue Protein Expression Evidence Scores
Set type: tissue
Association: protein-tissue associations by integrating evidence from experimental studies
Measurement: association by data aggregation

Genes (85):
RPL30, ARHGDIB, RPL36A, EEF2, RPS13, RPS11, RPS16, RPS15, RPS19, TMA7, LDHA, RPL41, RPL27A, RPLP2, RPLP1, RPLP0, NUP210L, PCLAF, RPS15A, NPM1, RPS18, TMSB4XP8, RPS5, RPS9, RPS8,
RPL28, RPL24, RPL27, RPL23, TPT1, RPS6, RPS7, SLC25A5, RPL14, RPL11, RPL19, PLEKHA7, FAU, HNRNPA2B1, CCND3, RPS27A, RPL10A, RPL32, CALM2, RPS23, RPS21, RPS28, RPS29, TMSB4X, RPL8,
RPL9, RPL6, RPS25, RPS24, ANP32B, RPL17P9, RPL18A, SNRPD2, TRBC1, TRBC2, YBX1, UBA52, RPL37A, RPL4, RPL5, CHCHD2P9, EEF1B2, RBFOX2, RPL37, EIF1, RPS3A, KIF23, RPL39, EIF3L, LONP1,
NONO, NOP53, RACK1, B2M, H3-5, H2AZ1, TMSB10, UBB, UBC, RPL34
